# PD180787

Organism: Homo sapiens
Source: Probes & Drugs

Targets (7):
- ADRA1A (adrenoceptor alpha 1A): biochemical pActivity 7.6
- ADRA1B (adrenoceptor alpha 1B): biochemical pActivity 7.6
- ADRA1D (adrenoceptor alpha 1D): biochemical pActivity 7.6
- DRD2 (dopamine receptor D2): cellular pActivity 6.46
- HTR2A (5-hydroxytryptamine receptor 2A): cellular pActivity 9.31
- HTR2C (5-hydroxytryptamine receptor 2C): cellular pActivity 7.1
- KCNH2 (potassium voltage-gated channel subfamily H member 2): biochemical pActivity 7.1; cellular pActivity 7.1
